lateral inhibition
Homo sapiens, Gene Ontology annotations

Signaling between cells of equivalent developmental potential that results in these cells adopting different developmental fates. An example is the suppression by cells with a particular fate of the adoption of the same fate by surrounding cells.

Identifier: GO:0046331
Parent terms: is a cell-cell signaling involved in cell fate commitment
Aspect: biological process
Evidence codes: IEA electronic annotation; IGI genetic interaction; ISS sequence or structural similarity

Genes annotated directly (2):
- TM2D3 (TM2 domain containing 3): involved in, IGI with FB:FBgn0000077 PMID:27764101; ISS
- DLL1 (delta like canonical Notch ligand 1): involved in, ISS; IEA
